Organism: Homo sapiens
Source: Enrichr library Rare Diseases GeneRIF ARCHS4 Predictions
Set type: genes associated with a disease
Resource: https://www.ncbi.nlm.nih.gov/gene/about-generif

Genes (200):
CYTH1, SLC25A29, DUOXA1, PARP14, GPX3, AFF1, KCNQ1, JAK3, DMKN, FNDC1, GAK, SMOC2, AKT2, HLA-E, TCIRG1, GPR32, FOXE1, PRKCD, ECE1, GALNT18, NADK, LRG1, ST6GAL1, MX2, ATP13A4,
H6PD, SLC43A2, RASSF5, TMBIM1, APOL1, TSHR, IL4R, SNX1, SFTA3, MAPK13, TBX3, CGB3, ITM2B, MAN2B2, MATN2, NFAM1, PHC2, RELB, CEACAM3, OAS2, POR, ADM2, CTDSP1, AFAP1L2, DAPK2,
NPNT, TRIM22, CYBC1, ANGPT4, IYD, NUCB1, C2, FAM167A, PDE8B, NAGK, B3GNT9, ITGA9, PACS1, SUSD6, C4A, SLC12A9, PIK3CD, FURIN, SLC26A7, CXCR1, ADGRE5, TMT1A, HTRA4, MVP, TRIM56,
IGF2R, NCF1, MMP15, RBM47, ADGRG1, ATOH8, TG, HELZ2, SBNO2, LITAF, CSGALNACT1, TGOLN2, PKHD1L1, MOB3A, TAP1, STAT6, SMAP2, BTN3A1, MGAT1, TNFRSF1B, PGF, ISY1-RAB43, CPQ, COL9A3, PLPP3,
PML, MYO9B, TRIM25, CGB8, PSD4, PARP10, TMEM127, LIMK2, KHNYN, CRTC2, LPCAT2, GNAI2, TBC1D2B, PPP1R18, TNFRSF1A, PARM1, CDH16, FMNL1, INPP5J, C1RL, TNFSF10, KCNJ16, TEP1, SECTM1, TNFRSF10C,
ZSWIM8, TNFRSF14, ADAM8, TPO, MAPKAPK2, ARHGAP27, FMNL3, OGFR, NCF1B, KCNJ15, TNIP1, FFAR2, STK40, LIPG, ERAP1, TSPAN18, CFLAR, IRF9, SLC45A4, CHST15, BCL3, STAT2, ERVV-2, LRP10, C16orf89,
MBD2, SLC26A4, GMIP, ABTB1, DIO1, PLEKHM1, FPR1, FARP1, PRKD2, ZDHHC18, FBRS, SLC5A5, DOCK9, LY75, MAOA, NLRC5, OAS1, EFHD2, PBXIP1, IL13RA1, CSF2RB, NFKB2, VASP, CRYBG3, GBP2,
IRF1, HLA-C, SHFL, AKNA, FCGBP, DTX3L, PTPRM, ISM1, CORO1A, SLC5A8, SERPINA1, KDM6B, ARAP1, PAX8, CDC42SE1, TFEB, KLF13, RAB43, BMP8A, APOL6, RRBP1, HIRA, CREB3L2, CTD-2182N23.1, N4BP1

Gene set: Thyrotropin deficiency isolated
